ANXA11 (Homo sapiens): relations recorded in MSigDB transcription factor motif sets

ANXA11 has its expression controlled by CRX; PITX2; POU3F1.